# positive regulation of cytoplasmic translation

Organism: Aspergillus nidulans FGSC A4
Source: Gene Ontology annotations
Aspect: biological process
Evidence codes: IBA biological aspect of ancestor

Any process that activates or increases the frequency, rate or extent of cytoplasmic translation.

Genes annotated directly (2):
- ANIA_05111 (putative zinc knuckle domain protein (Byr3)): involved in, IBA
- gisB (putative zinc knuckle nucleic acid binding protein): involved in, IBA

Identifier: GO:2000767
Parent terms: is a positive regulation of translation; is a regulation of cytoplasmic translation
Regulates: positively regulates cytoplasmic translation
